# Bone Marrow-erythroid Progenitor

Organism: Homo sapiens
Source: Enrichr library Tabula Sapiens
Set type: marker genes of a cell type
Resource: https://tabula-sapiens-portal.ds.czbiohub.org/

Genes (100):
RPL31, HBA2, RPS3A, EEF1B2, HBB, RPS6, MT-ND1, RPL29, RPS26, RPL10A, RPS14, PTMA, RPS11, RPS16, RPL9, RPS2, RPLP0, FAU, RPL26, RPL32, FTH1, RPS27A, RPL23A, RPSA, H4C3,
HNRNPA1, RPL41, RPL37A, RPL7, NPM1, MT-CO3, RPL12, RPL35A, RPS5, RPL27A, RPL36, TUBA1B, RPL18, RPS23, CA1, RPL21, RPS20, MT-CO1, MT-ATP6, EEF1A1, RPL3, RPL8, RPS24, NACA, TPT1,
RPL37, MT-CYB, RPL18A, PRDX2, YBX1, RPL5, HSP90AA1, RACK1, RPS25, RPL35, RPS27, RPL4, MT-CO2, RPS7, RPL11, AHSP, MT-ND2, RPS21, RPL15, RPS29, HBA1, RPS4X, RPL28, RPS15A, RPLP2,
RPL14, RPL34, RPL39, RPL13A, HBD, RPS9, RPS18, RPL6, RPS8, RPL7A, HSP90AB1, RPS28, RPL38, RPL27, RPLP1, RPL30, MT-ND4, RPS3, GAPDH, RPL19, MT-ND3, RPS15, RPS13, RPS19, HMGB1
